# Adrenocortical Carcinoma, Hereditary

Organism: Homo sapiens
Source: Harmonizome dataset DisGeNET Gene-Disease Associations
Set type: disease
Association: gene-disease associations curated from genetic association studies
Measurement: genetic association by data aggregation from genome-wide association and other genetic association studies

Genes (13):
IFNG TP53 GSTM1 GJA8 KRT13 DKK4 EGFR GSTP1 GSTT1 MDM2 AXIN2 CD274 KRT7

Link: https://www.disgenet.org/browser/0/1/0/C1859972
